ADP signalling through P2Y purinoceptor 12
Homo sapiens, Harmonizome dataset Reactome Pathways 2024

Link: https://reactome.org/PathwayBrowser/#/R-HSA-392170
Set type: pathway
Association: protein-pathway associations from curated pathways
Measurement: association by literature curation

Genes (22):
GNAI1, GNAI2, GNAI3, GNAT3, GNB1, GNB2, GNB3, GNB4, GNB5, GNG10, GNG11, GNG12, GNG13, GNG2, GNG3, GNG4, GNG5, GNG7, GNG8, GNGT1, GNGT2, P2RY12
